MTND2P28
Homo sapiens, miEAA, NPInter mature

microRNAs (5):
hsa-miR-28-3p hsa-miR-3139 hsa-miR-384 hsa-miR-488-3p hsa-miR-708-3p
